# bbsome

Organism: Homo sapiens
Source: Harmonizome dataset COMPARTMENTS Curated Protein Localization Evidence Scores
Set type: cellular component
Association: protein-cellular component associations by integrating evidence from manual literature curation
Measurement: association by literature curation

A protein complex that associates with the primary cilium and is involved in cilium biogenesis; consists of seven conserved proteins: BBS1, BBS2, BBS4, BBS5, BBS7, BBS8 and BBS9. (Gene Ontology, GO_0034464)

Genes (9):
TTC8, LZTFL1, BBS9, BBS1, BBS2, BBS5, BBS4, BBS7, CEP131
